PERMETHRIN
Homo sapiens, DGIdb

Targets (5):
- ATM (ATM serine/threonine kinase): DTC
- GFAP (glial fibrillary acidic protein): NCI
- GMNN (geminin DNA replication inhibitor): DTC
- NR1I2 (nuclear receptor subfamily 1 group I member 2): PharmGKB
- XK (X-linked Kx blood group antigen, Kell and VPS13A binding protein): TTD
